CGTH-W-1
Homo sapiens, Harmonizome dataset GDSC Cell Line Gene Expression Profiles

Set type: cell line
Association: gene-cell line associations by differential expression of gene across cell lines
Measurement: gene expression by microarray

High expression (207):
WIPI2, MAGED2, RNF216, CINP, TRMT1, SYDE1, NOSIP, NDUFB7, PRKACA, CCDC85B, FAM32A, NAA40, CMKLR2, SART1, PIN4, ZSCAN31, ITPKA, LTBP2, NUMA1, GCDH, PDGFRA, GADD45GIP1, GET3, SIGLEC15, SLC14A1,
NFIX, BGN, ASPN, WNT5B, RPS6KB2, YJU2B, FSCN1, EFEMP2, PKN1, TAC1, RBM4B, PPP1R14B, LTBP1, LSP1, RAD23A, DNAAF5, RAB8A, CAMTA2, KCNG1, LARS1, TK2, PGLS, COL6A2, COL16A1, COX8A,
HIF1AN, UROD, PAICS, CHIC2, STX10, CORO1B, SRP72, AP5Z1, MGAT1, ADGRE5, TEX261, ESS2, AKAP8, PLPPR2, AK5, ADH1B, DHDDS, ZNF358, NDUFS8, WIZ, CYTL1, LIN37, PCNX2, ERCC1, NHP2,
KCNMA1, FBXL18, SVEP1, LTBP4, COLEC12, PACS2, NDUFV1, GREM1, MRM3, NBL1, COL15A1, TBC1D9B, SOCS5, AIMP2, TSPAN5, BRD4, DCUN1D4, AKAP3, PDGFRB, YIPF6, FAM50A, TMEM134, ASB1, SGF29, EXOC1,
ANPEP, PEX10, CRYGB, THY1, FBN1, TECPR2, CNGA3, PDGFA, RUFY1, RBFOX2, PITPNA, PRKAB2, VPS4A, TBL3, FBLN1, FAM3A, MSX1, EPHB2, CACNA1G, TIMP3, CEP135, KDM2A, LRRC32, ADRA2A, FARSA,
COL6A3, YIF1A, PLEKHM2, SOX12, APBB3, FIP1L1, VPS39, VEGFB, SMG6, YBX3, ZDHHC4, STUB1, PLPP3, PEX14, SEC61A1, COX7A1, MAGEH1, FZD2, MMP2, TRAPPC4, HACL2, MMP3, ECI1, TOR1AIP2, CTNS,
TCEAL4, UBQLN2, ANGPTL2, SECTM1, TBC1D5, NEK11, NAPA, PRPF31, SYNC, KLC2, LARP1, SCAND1, YARS1, RFNG, PCDHB11, TSC2, PLEC, ITGBL1, RNF40, COL6A1, FKRP, TCF12, CDC42BPB, SGSM2, LCN1,
ADSL, PGRMC1, TPM4, AP2S1, KLC1, DNM1, CXCL12, MFAP4, MVP, RIN2, FIBP, SNX15, COL1A1, BCS1L, FLRT2, SPSB3, TIMM22, CYB5R3, USP48, CSNK1A1, IRAK1, CLK4, SH2B1, HS1BP3, SLC25A37,
TENM4, GLI3, INPPL1, PIAS3, UBE4B, CNIH3, F8

Low expression (176):
UBE2NL, ABT1, PTGES3, ZNF506, RBBP7, NUP155, H4C8, CAND1, TMEM177, MBTD1, LARP4, ALOX5, MALT1, MAP3K2, SCARB1, KLK5, ACBD4, SEMA6A, DONSON, EIF5, CKAP2, CDK7, BCOR, PIGH, NEU3,
ABHD3, HSP90AB1, LPAR2, PPP2CA, CRELD1, APCS, ALDOC, MYO7A, ILF2, CDC14A, ATP5F1C, ZDHHC13, HPRT1, APOBEC3A, MAP3K9, KCNJ4, CHRNG, DCP2, FRMD4B, LCP1, ERCC6, HNRNPH2, SINHCAF, H2BC21, PUS7L,
ABHD5, SDHA, EDNRB, TENT4A, CCNH, CELSR2, APOO, BCL2A1, BTF3, TADA2A, ATP7B, ERCC5, CENPI, DDX46, MOSPD1, MRM1, LNPEP, MACROH2A1, LRP2, PTGS1, NCAPG2, ADAM28, SHANK2, SLC39A4, PDE4D,
ZSCAN16, ATP5F1B, GRIN2B, GTF3C4, KIF1A, RAPGEF6, EIF2S3, KIF11, PDE4A, ARF1, RAD51B, CARMIL1, DBF4, PHC3, OSBPL9, PAX8, KDM6A, ZNF43, KNTC1, LRIG2, DYSF, PRSS16, CORO2A, SYNJ1, WDR41,
CHEK2, RNF146, H1-2, RFC3, DDX23, NFYA, PRRG2, ARAF, RAP2C, SLC35A2, SLC37A1, PDHA1, VDAC1, CACNB2, DCAKD, PDSS1, CYP2W1, ZNF195, COX7A2, YWHAH, ZNF467, P2RX5, TTC9, AKAP9, PPT2,
NUP107, RAD54B, HSPH1, H2BC4, CCT2, TRIM13, DGKA, TNIK, SLC25A22, SLC6A20, TMC6, KLRD1, ZNF236, NUP205, MED14, HIF3A, TNFSF18, LRRC61, SIGIRR, DDX50, ADORA1, CLPX, SART3, VDAC2, LAP3,
MRS2, FASTKD3, CKAP5, GRB14, NET1, OSBP, HSP90B1, ACE, PDIA6, PRDX4, UTP18, TTLL4, HACD3, RWDD2A, YAF2, SUPV3L1, SPAM1, MRPS7, HELZ, ARAP2, CLIC5, GJC1, MAP3K1, USPL1, REL,
PDIA3
